Disease: Leber congenital amaurosis 2
Species: Rattus norvegicus
Database: Rat Genome Database disease ontology annotations
Description: A Leber congenital amaurosis that is characterized by night blindness, some transient improvement in vision, and eventual progressive visual loss and has material basis in mutation in the RPE65 gene on chromosome 1.
Identifier: DOID:0110016
Synonyms: amaurosis congenita of Leber II; EARLY-ONSET RETINAL DYSTROPHY; LCA2; Leber congenital amaurosis type 2; Leber congenital amaurosis type II
Parent terms: is a autosomal recessive disease; is a Leber congenital amaurosis
Evidence codes: ISO sequence orthology; ISS sequence or structural similarity

Genes annotated directly (3):
- Crb1 (crumbs cell polarity complex component 1): ISO from ClinVar PMID:10508521
- Gucy2e (guanylate cyclase 2E): ISO from ClinVar PMID:15024725
- Rpe65 (retinoid isomerohydrolase RPE65): ISO from CTD; ISO from OMIM; ISO from ClinVar PMID:10090910; 4 more | treatment, ISO PMID:16505056
